Organism: Macaca mulatta
Source: Gene Ontology annotations
Aspect: molecular function
Evidence codes: IEA electronic annotation

Genes annotated directly (2):
- ABCC4 (ATP binding cassette subfamily C member 4): enables, IEA
- SLC17A9 (solute carrier family 17 member 9): enables, IEA

Further genes annotated to more specific terms (3):
LRRC8A, SLC19A1, SLC46A2

GO term: guanine nucleotide transmembrane transporter activity
Enables the transfer of guanine nucleotides (GMP, GDP, and GTP) from one side of a membrane to the other.
Identifier: GO:0001409
Parent terms: is a purine nucleotide transmembrane transporter activity
Child terms with annotated genes: cyclic-GMP-AMP transmembrane transporter activity (3)
